induced hyperactivity
Rattus norvegicus, Rat Genome Database, Mammalian Phenotype annotations

increased physical activity following stimulation such as handling, touching or noise

Identifier: MP:0008911
Parent terms: is a hyperactivity

Genes whose perturbation gives this phenotype (1):
- Slc6a4 (solute carrier family 6 member 4): PMID:18581099
